ZNF585A (zinc finger protein 585A)
Homo sapiens, ChEA3 tissue library, skin

Content: genes co-expressed with the factor in samples of this tissue

Co-expressed genes (300):
FAM221A, RP5-1000K24.2, ZNF677, EIF4E, ZFP14, ADH4, LRIG2, SPATA6L, FAM153B, TOGARAM2, GLB1L3, LINC02898, ETFBKMT, GABPB2, MCF2L2, CDC42SE2, TMC2, GLIPR1L2, HTRA4, ZKSCAN3, CEP43, UNC13C, EYS, ZNF548, TPH2,
MTHFD2L, KCNV1, KMT2E, FAM153A, ACSM2A, ASB4, EFCAB3, MYB, AC005251.3, TMEM106B, KIR3DX1, CA13, RUNDC3B, MANSC1, RAB21, FAM204A, USP32P1, PSMD5, RCOR3, SPAG16, SLC25A30, SRRM1, PPP5D1P, ZC2HC1A, HNRNPH1,
ZFAND6, PSMG4, MGAT4C, ZNF599, LDHAL6CP, THUMPD1, TFAP2C, CCDC122, NXNL2, TRA2A, SPCS1, EFCAB6, BET1, KMO, R3HDM2, L3MBTL4, ZNF431, ZBTB25, RP11-307A17.2, PCMTD1, GPR137C, ZNF224, RP1-278E11.3, STRC, NME7,
RFFL, PTGR2, DELEC1, CFAP69, CFAP92, RPS6KA5, GABARAPL2, RP11-153M7.3, ZNF665, HDIP1, DZANK1, NDUFA5, MPIG6B, TECRL, MAT2B, SCD5, SMIM14, GLCCI1, CHRNA7, ACSM2B, GALR1, SCAI, ABO, ACKR2, RAB1A,
RPL23, AP002962.1, HYCC2, AK7, PTCHD1, TFPI, ZBTB43, TCAF2, FAM74A4, SNIP1, USP6, UVSSA, SLFN12L, ZNF273, DMAC2L, PREPL, TRAPPC3L, ZDHHC15, ART4, ZNF345, ZNF829, MYLK4, NGLY1, RNF125, CFAP68,
PPP1R2, SEH1L, ALG13, RP11-749H20.3, PLEKHD1, INTU, FAM228B, IER3IP1, MRPS31P5, C4BPB, CNTD1, OR11A1, MYLK3, DUSP19, PGGT1B, REST, CCDC169, GIPC2, CH507-9B2.9, RP11-455G16.1, CNTNAP3B, SRGAP2C, STXBP3, CYP46A1, TBL1XR1,
ZNF774, TPRXL, ZSCAN30, HTN1, RGR, ZNF471, TM2D1, CCL28, TULP4, LASP1NB, RAB18, CRX, PDCL3P7, CBR4, CD1A, SLC71A3P, RP11-504P24.3, ADAMTSL3, CLEC4E, POLI, UBE2B, ABHD18, CTD-2287O16.1, SOX6, PCDHA4,
LCLAT1, CCDC30, RAB3D, ADAM32, SYCP1, TMBIM4, TM2D3, SIAH1, REXO1L1P, SSTR2, FRK, AC002310.17, KLRD1, POLR1HASP, ZNF382, ZNF626, NPAP1, PANK1, MEAF6, CTD-2290C23.1, ASTN2, SERPINA10, RORB, SSR1, TNFRSF13C,
MRO, SH3BP2, C11orf71, SAG, SLC22A5, PPIL3, IQANK1, CSMD3, POTEC, CACNB2, CDC37L1, FBXO3, CCDC144A, MOBP, CD1E, FYB2, NCMAP, NACA4P, LYRM7, RPL31P11, ARHGAP15, ANKRD46, ZNG1F, SULT1B1, KPNA5,
RABGAP1L, ACADL, KLF8, TRAPPC6B, ZNF772, MMD, ATAD2B, OR51E2, FCRL5, ZNF550, ZNF660, PEX11B, PCMTD2, OLA1P3, FSIP2, CARD8, RHEX, RIMS2, EVI5, CA5A, NFIA, TCF23, EAF1, PRR19, PUS7L,
INO80D, MOB1B, ATF7IP2, BORCS7, RGSL1, KIF6, ODF2L, ZNF793, RP11-44F14.1, AC005351.1, GEMIN6, FHIT, ATP10B, PKD1L2, DGKB, FGF13, TMEM212, CNOT2, RPS4XP5, TBC1D32, OARD1, ZNF37A, ZMAT1, KLB, MTFMT,
RAB40B, SCN3B, DDHD1, RABL2A, LIX1, C4orf36, MKRN1, STARD8, TRIM58, IQCF3, ZCCHC7, SLC22A3, PPP6C, FAM161A, LHFPL5, ACBD7, FBXW7, ORC4, TMEM182, NPFFR1, ATF2, PDE6A, FAM135A, CA5B, MIPOL1
